Organism: Homo sapiens
Source: Gene Ontology annotations (part 4 of 4)
Aspect: cellular component
Evidence codes: EXP inferred from experiment; HDA high-throughput direct assay; HTP high-throughput experiment; IBA biological aspect of ancestor; IC inferred by curator; IDA direct assay; IEA electronic annotation; IGI genetic interaction; IMP mutant phenotype; IPI physical interaction; ISS sequence or structural similarity; NAS non-traceable author statement; TAS traceable author statement

Genes annotated directly, continued:
- NIPSNAP3B: is active in, IBA | located in, HTP PMID:34800366
- TOMM5: located in, IDA; HTP PMID:34800366
- SMIM26: is active in, IBA | located in, IDA PMID:33386847
- PUS1: located in, IDA; IDA PMID:15772074; EXP PMID:17056637; IDA PMID:28082677; 2 more
- ME3: is active in, IBA | located in, HTP PMID:34800366; TAS PMID:7818469
- MTG1: is active in, IBA | located in, IDA; HTP PMID:34800366
- TFB2M: located in, IDA; HTP PMID:34800366; IEA
- C8orf82: located in, HTP PMID:34800366
- RAP1GDS1: located in, IDA PMID:24349085; IEA
- NT5C3A: located in, HTP PMID:34800366
- DHX30: located in, IDA; EXP PMID:16825194; IDA PMID:29100085; HTP PMID:34800366; 1 more
- IFI6: located in, IDA; IDA PMID:15685448; IDA PMID:25757571
- MBLAC2 (metallo-beta-lactamase domain containing 2): located in, HTP PMID:34800366
- CKB: is active in, ISS; IEA | located in, ISS; IEA
- MRPL18: is active in, IBA | located in, IDA; EXP PMID:25278503; IDA PMID:28892042; HTP PMID:34800366; 1 more
- CHCHD6: is active in, IBA | located in, IDA; IMP PMID:22228767; IDA PMID:25781180; IDA PMID:25997101; 2 more
- RACGAP1: located in, HTP PMID:34800366
- DDX3X: is active in, IDA PMID:28869602
- MAOB: is active in, IBA | located in, HDA (part of skeletal muscle tissue) PMID:20833797; HTP PMID:34800366; ISS
- EFHD1: located in, TAS PMID:26975899
- RHOT2: located in, IDA; HTP PMID:34800366
- NDUFB5: located in, IDA; HTP PMID:34800366
- DHFR2: is active in, IBA | located in, IDA; IDA PMID:21876184; EXP PMID:21876188; HTP PMID:34800366; 1 more
- DNM1L: is active in, IBA | located in, IDA PMID:11514614; IDA PMID:21822277; IDA PMID:22265414; IDA PMID:23349293; 9 more
- SNAP29: located in, HTP PMID:34800366
- TACO1: is active in, IBA | located in, IDA; HTP PMID:34800366; IEA
- GPAT2: is active in, IBA | located in, NAS PMID:18658143; HTP PMID:34800366; ISS; IEA
- NNT: located in, IDA; HTP PMID:34800366
- GRPEL1: located in, IDA; HTP PMID:34800366
- FDX2: is active in, IDA PMID:24281368; IBA | located in, EXP PMID:20547883; EXP PMID:24281368; NAS PMID:27519411; HTP PMID:34800366; 1 more
- ETFB: is active in, IBA | located in, IDA; HTP PMID:34800366
- NOD2: located in, EXP PMID:19701189; IEA
- NDUFA11: located in, HTP PMID:34800366; ISS
- STAP1: located in, IDA PMID:17936702; IEA
- ABCB6: located in, IDA PMID:10837493; IMP PMID:23792964; HTP PMID:34800366
- SDHA: is active in, IBA | located in, IDA; IDA PMID:16826196; HTP PMID:34800366; IDA PMID:7550341; 1 more
- THEM5 (thioesterase superfamily member 5): located in, HTP PMID:34800366
- MIGA2: located in, HTP PMID:34800366
- MBTPS1: located in, IDA PMID:35362222; IEA
- MTHFS: is active in, IBA | located in, HTP PMID:34800366
- MTHFD2 (methylenetetrahydrofolate dehydrogenase (NADP+ dependent) 2, methenyltetrahydrofolate cyclohydrolase): is active in, IBA | located in, IDA; HTP PMID:34800366; IEA; ISS PMID:8218174
- TSPOAP1: is active in, IBA | located in, IDA PMID:9915832; IEA
- LIG3: is active in, IDA PMID:24674627 | located in, EXP PMID:10207110; IDA PMID:10207110; IDA PMID:24837021; HTP PMID:34800366; 1 more
- CYP1A1: is active in, IBA | located in, HTP PMID:34800366
- COX4I1: located in, IDA; IDA PMID:15565177; HDA (part of skeletal muscle tissue) PMID:20833797; IDA (part of brain microvascular endothelial cell) PMID:26746385; 2 more
- TRMT1: is active in, IDA PMID:28784718; IDA PMID:33499731; IDA PMID:38814682 | located in, HTP PMID:34800366; IEA
- HOGA1: is active in, IBA; IEA | located in, HTP PMID:34800366; ISS; IEA; ISS PMID:21998747
- NDUFAF1: is active in, IBA | located in, IDA; IDA PMID:16218961; EXP PMID:17557076; HTP PMID:34800366; 1 more
- EXOG: located in, IDA; HTP PMID:34800366
- CAPN10: located in, IDA PMID:16790502
- TTC19: located in, IDA; HTP PMID:34800366
- FECH: is active in, IBA | located in, HTP PMID:34800366
- COX7B2: is active in, IBA | located in, HTP PMID:34800366
- SLC25A28: located in, IDA PMID:11297739; HTP PMID:34800366; IEA
- SDHD: located in, TAS PMID:2302193; HTP PMID:34800366; IEA
- SELENOO: located in, IDA; IDA PMID:24751718; HTP PMID:34800366; IEA
- NDFIP2 (Nedd4 family interacting protein 2): located in, IDA PMID:12796489
- ACAA2: is active in, IBA | located in, IDA; IDA PMID:18371312; HTP PMID:34800366; NAS PMID:8241273; 1 more
- MRPL21: located in, EXP PMID:25278503; EXP PMID:25838379; IDA PMID:28892042; HTP PMID:34800366; 1 more
- GSTP1: located in, IDA; EXP PMID:19269317; IEA
- STX17: located in, IDA PMID:23217709; HTP PMID:34800366
- CHDH: located in, HTP PMID:34800366
- SLC8B1: located in, HTP PMID:34800366; IEA
- PINK1: is active in, IDA PMID:23885119; IBA | located in, IDA PMID:15087508; IDA PMID:15824318; IDA (part of brain) PMID:16702191; IDA PMID:18957282; 10 more
- NDUFAF2: is active in, IBA | located in, IDA; IDA PMID:16200211; IDA PMID:22587331; HTP PMID:34800366; 1 more
- COX7A2L (cytochrome c oxidase subunit 7A2 like): is active in, IDA PMID:27545886 | located in, IDA; HTP PMID:34800366
- KYAT3: is active in, IBA | located in, HTP PMID:34800366
- LETM1: is active in, IBA | located in, IDA; TAS PMID:26975899; HTP PMID:34800366; IEA
- IDH2: is active in, IBA | located in, IDA; HDA (part of skeletal muscle tissue) PMID:20833797; HTP PMID:34800366; ISS; 1 more
- BCL2L10: located in, IDA PMID:11278245; EXP PMID:11593390; EXP PMID:21705382; IDA PMID:22233804; 3 more
- TMLHE: is active in, IBA | located in, IDA; IDA PMID:15754339; HTP PMID:34800366; IEA
- OGG1: located in, HTP PMID:34800366; IEA
- COA7: located in, HTP PMID:34800366
- SMIM12 (small integral membrane protein 12): located in, HTP PMID:34800366
- KANSL1: located in, IDA PMID:27768893; IEA
- PDE12: is active in, IBA | located in, HTP PMID:34800366
- ADCK2: is active in, IBA | located in, IDA PMID:31480808; IDA PMID:33988507; HTP PMID:34800366; IEA
- IDE: is active in, IBA | located in, IDA PMID:15285718; IDA PMID:23525105; HTP PMID:34800366; IEA
- COX18: located in, HTP PMID:34800366
- TOMM7: located in, IDA PMID:12198123; HTP PMID:34800366
- AGPS (alkylglycerone phosphate synthase): located in, HDA (part of skeletal muscle tissue) PMID:20833797
- QTRT1: colocalizes with, IEA | located in, HTP PMID:34800366
- STOML2: is active in, IBA | located in, EXP PMID:18641330; EXP PMID:19597348; EXP PMID:22623988; HTP PMID:34800366; 1 more
- PGS1: is active in, IDA PMID:38322995; IBA | located in, HTP PMID:34800366; ISS; IEA
- ADHFE1: is active in, IBA | located in, HTP PMID:34800366; ISS; IEA
- MOAP1: located in, IDA PMID:19100260
- SMDT1: located in, IDA; HTP PMID:34800366
- ADCK5: located in, HTP PMID:34800366
- MICU2 (mitochondrial calcium uptake 2): located in, IDA; HTP PMID:34800366; ISS; IEA
- AIFM1: is active in, IBA | located in, IDA; EXP PMID:16644725; HDA (part of skeletal muscle tissue) PMID:20833797; HTP PMID:34800366; 2 more
- TIMM21: located in, HTP PMID:34800366
- SCO2: located in, IDA; TAS PMID:10545952; HTP PMID:34800366; IEA
- MCCD1: located in, HTP PMID:34800366; IEA
- VWA8: located in, IDA PMID:30204880; HTP PMID:34800366; ISS; IEA
- MRPS5 (mitochondrial ribosomal protein S5): located in, IDA; EXP PMID:25838379; HTP PMID:34800366; IEA
- TRMT61B: is active in, IBA | located in, IDA PMID:23097428; HTP PMID:34800366
- RAB38: is active in, IBA | located in, IDA PMID:25767741
- RACK1: located in, IMP PMID:19767770
- DNAJC5: located in, HDA (part of skeletal muscle tissue) PMID:20833797
- FBXL4: located in, HTP PMID:34800366
- ABHD10: is active in, IBA | located in, IDA; IDA PMID:31740833; HTP PMID:34800366; IEA
- MRPS24: located in, EXP PMID:25838379; HTP PMID:34800366; IEA
- PARP1 (poly(ADP-ribose) polymerase 1): located in, IDA PMID:25378300
- CYCS: located in, IDA; IDA PMID:12107093; IDA PMID:20671748; HDA (part of skeletal muscle tissue) PMID:20833797; 1 more
- MPV17: is active in, IBA | located in, IDA PMID:16582910; HTP PMID:34800366; IEA
- HMGCS2: is active in, IBA | located in, HTP PMID:34800366; TAS PMID:7851882; ISS; IEA
- SIRT1 (sirtuin 1): located in, IDA; EXP PMID:21987377
- HCCS: is active in, IBA; IEA | located in, IDA; IDA PMID:11827457; HTP PMID:34800366; IEA
- ARMCX1: is active in, IBA | located in, IDA; ISS; IEA
- MOCS1: located in, HTP PMID:34800366
- MTIF2: is active in, IBA | located in, IDA; HTP PMID:34800366; IEA
- TSC22D1: located in, EXP PMID:34681573; IDA PMID:34681573; IEA
- RARS2: is active in, IBA | located in, HTP PMID:34800366
- ACP6: is active in, IBA | located in, IDA PMID:10506173; HTP PMID:34800366; IEA
- MRPS26: located in, IDA; EXP PMID:25838379; HTP PMID:34800366; IEA
- GK5: is active in, IBA | located in, HTP PMID:34800366
- TUFM: is active in, IBA | located in, IDA; HDA (part of skeletal muscle tissue) PMID:20833797; HTP PMID:34800366; IDA PMID:9332382
- PPA2 (inorganic pyrophosphatase 2): is active in, IBA | located in, IDA; IDA PMID:27523597; HTP PMID:34800366; IEA
- ALKBH1 (alkB homolog 1, histone H2A dioxygenase): located in, EXP PMID:17979886; IDA PMID:18603530; IDA PMID:27497299; HTP PMID:34800366; 1 more
- MTERF4: is active in, IBA | located in, IDA; HTP PMID:34800366; IEA
- IVD: is active in, IBA | located in, IDA; HTP PMID:34800366
- MAP2K1: located in, TAS PMID:19565474; IEA
- ATAD3A: is active in, IBA | located in, IDA; IDA PMID:20332122; HTP PMID:34800366; IEA
- HSP90AB1: located in, HDA (part of skeletal muscle tissue) PMID:20833797
- TIMMDC1: is active in, IBA | located in, IDA; HTP PMID:34800366
- NDUFAF8 (NADH:ubiquinone oxidoreductase complex assembly factor 8): is active in, IBA | located in, IDA; IDA PMID:27499296; HTP PMID:34800366; IEA
- AGMAT: located in, HTP PMID:34800366; TAS; IEA
- PTPN11: located in, HTP PMID:34800366
- PRODH (proline dehydrogenase 1): is active in, IBA | located in, HTP PMID:34800366
- COA5: is active in, IBA | located in, IDA; HTP PMID:34800366
- DUS2 (dihydrouridine synthase 2): located in, HTP PMID:34800366
- ASAH2 (N-acylsphingosine amidohydrolase 2): located in, IDA PMID:10781606; IEA
- CPT1B (carnitine palmitoyltransferase 1B): is active in, IBA | located in, TAS PMID:10408760; HDA (part of skeletal muscle tissue) PMID:20833797; IDA PMID:9344464; IEA
- DNMT1: located in, HTP PMID:34800366
- MRPL44: located in, IDA; EXP PMID:25278503; EXP PMID:25838379; IDA PMID:28892042; 2 more
- COX6B1: is active in, IBA | located in, IDA; HTP PMID:34800366; IEA
- MRPL46: located in, IDA; EXP PMID:25278503; EXP PMID:25838379; IDA PMID:28892042; 2 more
- MIEF1: located in, IDA PMID:28892042; HTP PMID:34800366; IDA; IDA PMID:23921378; 3 more
- SERAC1: located in, IDA PMID:22683713; HTP PMID:34800366; IEA
- HSDL2: is active in, IBA | located in, IDA; HTP PMID:34800366; IDA PMID:38820148; IEA
- MMAB: located in, HTP PMID:34800366; IEA
- DMAC1: located in, HTP PMID:34800366
- DHFR: is active in, IBA | located in, HTP PMID:34800366; ISS; IEA
- PLGRKT: located in, HTP PMID:34800366
- HTD2: is active in, IBA | located in, IDA; EXP PMID:17898086; HTP PMID:34800366; IEA
- C19orf12: located in, EXP PMID:21981780; EXP PMID:22508347; IDA PMID:23857908; IDA PMID:26136767; 2 more
- MTERF1: located in, IDA; HTP PMID:34800366; TAS PMID:9118945; IEA
- ABCG1: located in, IDA PMID:22042635
- CFAP91: located in, EXP PMID:12223483; EXP PMID:15863901; IEA
- ATP5PO: is active in, IBA | located in, IDA PMID:12110673; IDA PMID:15850986; IDA PMID:17851741; HDA (part of skeletal muscle tissue) PMID:20833797; 2 more
- SARS2: is active in, IBA | located in, HTP PMID:34800366; IEA; ISS PMID:10764807
- MRPL47: located in, IDA; EXP PMID:25278503; EXP PMID:25838379; IDA PMID:28892042; 2 more
- SNPH: is active in, IBA | located in, HTP PMID:34800366
- BDH1: located in, HTP PMID:34800366
- HAGH: is active in, IBA | located in, HTP PMID:34800366
- CLIC4: located in, IDA PMID:14569596; ISS; IEA
- NDUFC1: located in, IDA; HTP PMID:34800366; IEA
- SLC30A9: located in, IDA; HTP PMID:34800366
- RPUSD4: located in, IDA; IDA PMID:28082677; HTP PMID:34800366
- MRPL11: located in, IDA; EXP PMID:25278503; EXP PMID:25838379; IDA PMID:28892042; 2 more
- MGME1: is active in, IBA | located in, IDA; IDA PMID:23313956; HTP PMID:34800366; IEA
- ETHE1: is active in, IBA | located in, IDA; HTP PMID:34800366; IEA
- NLRP5: is active in, IBA | located in, IDA PMID:19192343; ISS; IEA
- TMEM242: located in, HTP PMID:34800366
- ACSBG2: located in, IDA PMID:16762313
- VPS35: colocalizes with, IDA PMID:26618722
- FKBP4: located in, EXP PMID:21730050; IEA
- RMDN1: is active in, IBA | located in, HTP PMID:34800366
- MYOC (myocilin): located in, EXP PMID:17516541; IEA
- DMGDH: is active in, IBA | located in, IDA; HTP PMID:34800366; IEA
- COX17: is active in, IEA | located in, IDA; HTP PMID:34800366
- ALDH1B1: is active in, IDA PMID:35788181; IBA | located in, IDA; HTP PMID:34800366
- ATP5MJ: located in, IDA; HTP PMID:34800366; IEA
- NOS1AP: located in, IEA; ISS (part of heart) PMID:19800018
- MRPL15: located in, IDA; EXP PMID:25278503; EXP PMID:25838379; IDA PMID:28892042; 2 more
- APOO: located in, IDA; HDA (part of skeletal muscle tissue) PMID:20833797; IDA PMID:24743151; IDA PMID:25781180; 2 more
- SLC25A45: is active in, IBA; IEA
- MMUT (methylmalonyl-CoA mutase): is active in, IBA | located in, TAS PMID:2567699; IDA PMID:28943303; HTP PMID:34800366; IEA
- FIS1: located in, IDA; IDA PMID:17408615; IDA PMID:17545159; IDA PMID:18782765; 5 more
- PNPO: is active in, IBA | located in, HTP PMID:34800366
- CSKMT: is active in, IBA | located in, EXP PMID:28887308; HTP PMID:34800366; IEA
- BNIP3L (BCL2 interacting protein 3 like): located in, IDA; IDA PMID:10381623; HTP PMID:34800366; IDA PMID:9973195; 1 more
- CDKN2A: located in, EXP PMID:16713577; IMP PMID:25217637; IEA
- CPT1A: is active in, IBA | located in, IDA; IDA PMID:11350182; HTP PMID:34800366; TAS PMID:7892212
- PET100: located in, HTP PMID:34800366; IEA
- PHB1 (prohibitin 1): is active in, IBA | located in, IDA; HDA (part of skeletal muscle tissue) PMID:20833797; IDA (part of endothelial cell of umbilical vein) PMID:24732013; HTP PMID:34800366; 1 more
- ABCB8: is active in, IBA | located in, IDA; IDA PMID:22655043; HTP PMID:34800366
- ACAT1: is active in, IBA | located in, IDA; IDA PMID:1979337; HTP PMID:34800366; IEA
- BOLA3: located in, IDA; IDA PMID:22746225; NAS PMID:22746225; HTP PMID:34800366; 1 more
- CPOX: located in, IDA; HTP PMID:34800366; TAS PMID:8407975; IEA
- MSRB2: located in, EXP PMID:25078755; HTP PMID:34800366; IEA; ISS PMID:14699060
- GTPBP10: is active in, IBA | located in, HTP PMID:34800366
- HAX1 (HCLS1 associated protein X-1): is active in, IBA | located in, IDA; HTP PMID:34800366; IDA PMID:9058808; IEA
- OAT: is active in, IBA; IEA | located in, IDA; HTP PMID:34800366; IEA
- C15orf62: located in, HTP PMID:34800366; IEA
- NR3C1: located in, IDA; IEA
- RNASEH1: is active in, IBA | located in, HTP PMID:34800366; IEA
- NOX4: located in, ISS (part of cardiac muscle cell; part of perinuclear region of cytoplasm) PMID:27525436 | part of, IEA
- HEBP2: located in, IDA PMID:17098234; IEA
- AIFM3: is active in, IBA | located in, IDA; IDA PMID:15764604; HTP PMID:34800366; IEA
- KYNU: is active in, IBA | located in, IDA PMID:6468727
- MAOA: is active in, IBA | located in, IDA; HDA (part of skeletal muscle tissue) PMID:20833797; HTP PMID:34800366
- GFER: is active in, IBA | located in, IDA; IDA PMID:23676665; HTP PMID:34800366; IEA
- IRGM: is active in, IDA PMID:21102437 | located in, EXP PMID:21102437; IDA PMID:25891078; IDA PMID:28389568; IEA
- LRPPRC (leucine rich pentatricopeptide repeat containing): colocalizes with, IDA PMID:12762840 | is active in, IBA | located in, IDA; IDA PMID:12832482; EXP PMID:19262567; HTP PMID:34800366; 1 more
- TTC8: located in, HTP PMID:34800366
- ALAS1: is active in, IBA | located in, IDA; HTP PMID:34800366
- MT-CO3: is active in, IBA | located in, HTP PMID:34800366
- TRIT1 (tRNA isopentenyltransferase 1): is active in, IDA PMID:24901367; IBA | located in, IDA; HTP PMID:34800366; IEA
- MRPL37 (mitochondrial ribosomal protein L37): is active in, IBA | located in, IDA; EXP PMID:25278503; EXP PMID:25838379; IDA PMID:28892042; 2 more
- GTPBP8: is active in, IBA | located in, IDA; HTP PMID:34800366
- ECHDC2: is active in, IBA | located in, HTP PMID:34800366; IEA
- SLC25A4: located in, IDA; TAS PMID:10926541; HDA (part of skeletal muscle tissue) PMID:20833797; HTP PMID:34800366; 1 more
- CARD19: is active in, IBA; IEA | located in, IDA; HTP PMID:34800366; IEA
- CRYZ: located in, HTP PMID:34800366
- MFF (mitochondrial fission factor): located in, IDA; HTP PMID:34800366
- ALDH1L1: is active in, IBA | located in, HTP PMID:34800366
- FBXO24: located in, EXP PMID:39039092; IEA
- AFG3L2: located in, IDA; TAS PMID:10395799; IDA PMID:22354088; HTP PMID:34800366
- COXFA4L3: is active in, IBA | located in, HTP PMID:34800366
- MTFMT: is active in, IBA | located in, HTP PMID:34800366; ISS; IEA
- RPUSD3: located in, IDA PMID:28082677; HTP PMID:34800366
- IMMP2L: located in, HTP PMID:34800366
- MRPS9: located in, IDA; EXP PMID:25838379; HTP PMID:34800366; IEA
- AMBRA1: colocalizes with, IDA PMID:21753002 | is active in, IDA PMID:21358617 | located in, IDA PMID:25215947; IEA
- SARDH (sarcosine dehydrogenase): is active in, IBA | located in, HTP PMID:34800366; ISS; IEA
- TFAM: is active in, IEA | located in, IDA; EXP PMID:1737790; EXP PMID:18063578; EXP PMID:22841477; 3 more
- LARS2: is active in, IBA | located in, HTP PMID:34800366
- HEMK1: is active in, IBA | located in, EXP PMID:18541145; HTP PMID:34800366; IEA
- FAM162A: is active in, IBA | located in, IDA; HTP PMID:34800366
- XRCC3: located in, IDA PMID:20413593; IEA
- LDHD: is active in, IBA | located in, HTP PMID:34800366; ISS; IEA
- PTPMT1: is active in, IDA PMID:38322995; IBA | located in, IDA; HTP PMID:34800366
- KARS1: is active in, IBA | located in, IDA PMID:10952987; HTP PMID:34800366; IEA
- ACSS3: located in, IDA; HTP PMID:34800366
- PUS10 (pseudouridine synthase 10): located in, EXP PMID:28981101; IEA

Genes annotated directly: located in, IEA (79):
- GLYATL2 (glycine-N-acyltransferase like 2)
- PDE2A (phosphodiesterase 2A)
- CAPN1 (calpain 1)
- MAPK9 (mitogen-activated protein kinase 9)
- NTRK1 (neurotrophic receptor tyrosine kinase 1)
- KLK6 (kallikrein related peptidase 6)
- PHYKPL (5-phosphohydroxy-L-lysine phospho-lyase)
- CALR (calreticulin)
- SGK1 (serum/glucocorticoid regulated kinase 1)
- CRY2 (cryptochrome circadian regulator 2)
- SULT1C2 (sulfotransferase family 1C member 2)
- Q6ZSR3
- DDIT4 (DNA damage inducible transcript 4)
- SULT4A1 (sulfotransferase family 4A member 1)
- DNAJA1 (DnaJ heat shock protein family (Hsp40) member A1)
- ATP2A1 (ATPase sarcoplasmic/endoplasmic reticulum Ca2+ transporting 1)
- SHC1 (SHC adaptor protein 1)
- GLYATL1 (glycine-N-acyltransferase like 1)
- CLIC1 (CLIC family member 1)
- OLFM4 (olfactomedin 4)
- CRYAB (crystallin alpha B)
- PEX11B (peroxisomal biogenesis factor 11 beta)
- ARL2BP (ARF like GTPase 2 binding protein)
- PERP (p53 apoptosis effector related to PMP22)
- PRKCE (protein kinase C epsilon)
- AKT1 (AKT serine/threonine kinase 1)
- PDZD8 (PDZ domain containing 8)
- ASPNAT (aspartate N-acetyltransferase)
- LRRC10 (leucine rich repeat containing 10)
- ERN1 (endoplasmic reticulum to nucleus signaling 1)
- HLCS (holocarboxylase synthetase)
- BRINP3 (BMP/retinoic acid inducible neural specific 3)
- AZIN2 (antizyme inhibitor 2)
- URI1 (URI1 prefoldin like chaperone)
- MAPK12 (mitogen-activated protein kinase 12)
- ACBD3 (acyl-CoA binding domain containing 3)
- PECR (peroxisomal trans-2-enoyl-CoA reductase)
- MYCBP (MYC binding protein)
- AK4P3 (adenylate kinase 4 pseudogene 3)
- OPRK1 (opioid receptor kappa 1)
- NAPA (NSF attachment protein alpha)
- PIF1 (PIF1 5'-to-3' DNA helicase)
- ETNPPL (ethanolamine-phosphate phospho-lyase)
- SH3BP5 (SH3 domain binding protein 5)
- A0ABB0MV19
- RUMY1 (regulator of UNG2 and MKLN1 interacting yippee protein 1)
- PACS2 (phosphofurin acidic cluster sorting protein 2)
- HSH2D (hematopoietic SH2 domain containing)
- TERT (telomerase reverse transcriptase)
- RRM1 (ribonucleotide reductase catalytic subunit M1)
- ABHD6 (abhydrolase domain containing 6, acylglycerol lipase)
- MMP2 (matrix metallopeptidase 2)
- JTB (jumping translocation breakpoint)
- A0AAG2SUK6
- GLYATL3 (glycine-N-acyltransferase like 3)
- SQSTM1 (sequestosome 1)
- VASN (vasorin)
- STARD3 (StAR related lipid transfer domain containing 3)
- WASF1 (WASP family member 1)
- MMP3 (matrix metallopeptidase 3)
- ABCD3 (ATP binding cassette subfamily D member 3)
- MTUS1 (microtubule associated scaffold protein 1)
- LIPF (lipase F, gastric type)
- ANXA6 (annexin A6)
- RNASEL (ribonuclease L)
- ZDHHC8 (zDHHC palmitoyltransferase 8)
- C10orf67 (chromosome 10 open reading frame 67)
- MOBP (myelin associated oligodendrocyte basic protein)
- ASS1 (argininosuccinate synthase 1)
- TMEM135 (transmembrane protein 135)
- RRM2B (ribonucleotide reductase regulatory TP53 inducible subunit M2B)
- PIN4 (peptidylprolyl cis/trans isomerase, NIMA-interacting 4)
- CRY1 (cryptochrome circadian regulator 1)
- KIF5B (kinesin family member 5B)
- LGALS12 (galectin 12)
- GLYATL1B (glycine-N-acyltransferase like 1B)
- SORD (sorbitol dehydrogenase)
- HCLS1 (hematopoietic cell-specific Lyn substrate 1)
- CRYM (crystallin mu)

Genes annotated directly: located in, IDA (28):
- AIM2 (absent in melanoma 2)
- ARMC12 (armadillo repeat containing 12)
- ATG4D (autophagy related 4D cysteine peptidase)
- CASP2 (caspase 2)
- CCM2 (CCM2 scaffold protein)
- CCR7 (C-C motif chemokine receptor 7)
- CIAPIN1 (cytokine induced apoptosis inhibitor 1)
- CIBAR1 (CBY1 interacting BAR domain containing 1)
- DEGS1 (delta 4-desaturase, sphingolipid 1)
- DOK7 (docking protein 7)
- EFEMP1 (EGF-like fibulin extracellular matrix protein 1)
- FAM110B (family with sequence similarity 110 member B)
- FN3K (fructosamine 3 kinase)
- HK2 (hexokinase 2)
- ILF3 (interleukin enhancer binding factor 3)
- IQCN (IQ motif containing N)
- MPDU1 (mannose-P-dolichol utilization defect 1)
- NRDE2 (NRDE-2, necessary for RNA interference, domain containing)
- ORAI2 (ORAI calcium release-activated calcium modulator 2)
- PHYHIP (phytanoyl-CoA 2-hydroxylase interacting protein)
- PLEKHO1 (pleckstrin homology domain containing O1)
- RNF144B (ring finger protein 144B)
- S1PR4 (sphingosine-1-phosphate receptor 4)
- SLC6A13 (solute carrier family 6 member 13)
- TBC1D15 (TBC1 domain family member 15)
- TMEM71 (transmembrane protein 71)
- TNRC18 (trinucleotide repeat containing 18)
- USP48 (ubiquitin specific peptidase 48)

Genes annotated directly: is active in, IBA | located in, ISS; IEA (6):
CYP1B1 NOL3 SLC25A41 ARMCX6 TRAK2 ACOD1

Genes annotated directly: is active in, IBA (36):
ACACA, ACAD11, AKR1B10, ARGLU1, ATAD3C, BCAT1, CA5BP1, CAT, CYB5R2, CYP1A2, DCK, DOK4, HIGD1B, HIGD1C, LDHA, LDHAL6A, LDHAL6B, LDHB, LDHC, ME1, MPV17L, NIF3L1, NME1, NME2, PCK1,
PPA1, RAB11FIP5, SECISBP2L, SHMT1, SPHKAP, STATH, TDRD10, TRAFD1, TXNRD1, TXNRD3, YJEFN3

Genes annotated directly: located in, ISS; IEA (37):
TICAM1, PI4K2A, CLIC5, GCK, KHDC3L, STUB1, GLUL, SPATA33, GIMAP8, DDX1, NOS1, AGTPBP1, SLC30A7, PLAAT3, KLC3, GCKR, DDX21, SPMIP6, TTC5, PPP2R2B, WDR26, SPHK2, FADS1, SACK1A, PPP3R2,
ADSS2, TDH, DHX36, S100A1, DIP2A, PLIN5, HIF3A, ANK2, MAPK10, PRKACA, PPP3CC, CIDEA

Genes annotated directly: is active in, IEA (6):
- ABCC9 (ATP binding cassette subfamily C member 9)
- CNR1 (cannabinoid receptor 1)
- FOXK2 (forkhead box K2)
- MFSD8 (major facilitator superfamily domain containing 8)
- SELENON (selenoprotein N)
- VPS54 (VPS54 subunit of GARP complex)

Genes annotated directly: is active in, IBA | located in, IEA (9):
ARAF BRAF CHCHD2P9 HAP1 IDH1 RAF1 SECISBP2 SLC25A43 TUSC2

Genes annotated directly: located in, ISS (7):
STXBP1, TUSC3, PLAAT1, UROS, AQP8, ATCAY, AFG2A

Genes annotated directly: is active in, IBA | located in, IDA (4):
HEATR1, HIGD2B, MYL10, PTS

Shown not to apply (10):
- BDH2 (3-hydroxybutyrate dehydrogenase 2): located in, IDA PMID:16380372
- SLC9A6 (solute carrier family 9 member A6): located in, IDA PMID:11940519
- TOMM40 : located in, IMP PMID:11745481
- ATCAY : colocalizes with, IDA PMID:16899818
- MFHAS1 (multifunctional ROCO family signaling regulator 1): located in, IDA PMID:24286120
- CPT1C (carnitine palmitoyltransferase 1C): located in, ISS
- SPARC (secreted protein acidic and cysteine rich): located in, IDA PMID:1737102
- STX17 : located in, IDA PMID:10930465
- ABCB6 : located in, IDA PMID:18279659; IDA PMID:22655043
- AFG2A : located in, IDA PMID:29343804

Complexes and other annotated entities (22):
- ISCA1-ISCA2 mitochondrial iron-sulfur protein assembly complex: located in, IDA PMID:22323289
- ISCA2-IBA57 mitochondrial iron-sulfur protein assembly complex: located in, IDA PMID:22323289
- Mitochondrial 2-oxoglutarate dehydrogenase complex: located in, NAS PMID:36854377
- Mitochondrial BOLA1-GLRX5 iron-sulfur cluster assembly complex: located in, NAS PMID:22746225
- Mitochondrial BOLA3-GLRX5 iron-sulfur cluster assembly complex: located in, NAS PMID:22746225
- Mitochondrial CCA tRNA nucleotidyltransferase 1 complex: located in, NAS PMID:21593607
- Mitochondrial degradosome complex: located in, NAS PMID:19509288
- Mitochondrial glutamyl-tRNA(Gln) amidotransferase complex: located in, IDA PMID:19805282
- Mitochondrial isocitrate dehydrogenase complex (NAD+): located in, NAS PMID:14555658
- Mitochondrial NIAUFX iron-sulfur cluster assembly complex: located in, NAS PMID:27519411
- Mitochondrial Pantothenate kinase 2 complex: located in, IPI PMID:12554685
- Mitochondrial processing peptidase complex: located in, NAS PMID:32443488
- Mitochondrial pyruvate dehydrogenase complex, somatic variant: located in, NAS PMID:24534072
- Mitochondrial pyruvate dehydrogenase complex, testis-specific variant: located in, NAS PMID:24534072
- Mitochondrial pyruvate dehydrogenase serine/threonine phosphatase complex: located in, NAS PMID:6293549
- Mitochondrial ribonuclease P complex: located in, IDA PMID:29880640
- Mitochondrial RNase Z complex: located in, NAS PMID:21593607
- Mitochondrial succinyl-CoA synthetase complex, ATP-specific variant: located in, NAS PMID:32627745
- Mitochondrial succinyl-CoA synthetase complex, GTP-specific variant: located in, NAS PMID:32627745
- Mitochondrial thioredoxin reductase 2 complex: located in, NAS PMID:24601690
- Mitochondrial tRNA:m(1)R9 methyltransferase complex: located in, IDA PMID:23042678
- Ribonucleoside-diphosphate reductase RR1 complex, RRM2B variant: located in, IEA

Further genes annotated to more specific terms (159):
KCNK9, HSP90B2P, C11orf65, METTL4, A0ABJ7H8I7, TMEM14EP, A0AAG2SXN7, ALPL, METTL15P1, SPNS1, PGRMC1, MPC1L, CCNB1, COX7A2P2, RAC2, KCNK16, KIF28P, PLA2G4A, NUDT2, TMCO1, QARS1, CYB5A, CYP2E1, TOMM20L, DCAKD,
ULK1, RNF185, CCAR2, DAO, SPIRE1, RHBDD1, SPART, GPR35, ACSS2, NAMPT, SLMAP, FLVCR2, ZNFX1, SLC41A3, TMEM14A, SLC30A2, ADAP2, RPS3, CFL1, HMOX1, TMX2, UFL1, STING1, PLEC, PGK1,
IKBKE, BNIP1, NEU4, TUG1, PGR, DMD, ANGEL1, TMEM14DP, SLC22A3, AGPAT4, GPER1, SMIM30, MTOR, ARHGAP11B, MCM8, LYN, MAPKAP1, RPS27A, NGB, CREB1, FOXO3B, CDC25C, PI4KB, MISFA, GABBR1,
TRIM14, YWHAE, VRK2, YWHAG, RNASET2, IFI27L1, HK3, PLA2G2A, GSDMD, TMEM14B, HSD3B1, HSD3B2, ABCD1, STARD13, PEMT, DUSP18, RNF5, UBIAD1, RHOD, ELK1, CEP89, BCL2A1, STAT3, PABPC5, CYB5B,
BLTP2, SLC29A3, AMBP, VAT1, TSPO2, ACOT11, LPIN1, MAPK8IP1, CISD2, SLC22A14, BMF, TMX1, CYP2U1, SNN, CALM3, BTD, VAMP1, UBC, ACSL6, BIK, ACSL3, SOX10, CDS2, HYKK, SLC8A3,
BLTP1, CANX, SLC6A6, FZD9, FDPS, POLQ, NRGN, DMPK, DUSP21, KRAS, PLA2G4B, LRRC59, EPHA4, GRK2, PRNP, VPS13C, LGALS3, ATF2, PLA2G4C, PRELID2, FKBP10, MLXIP, MT3, SLC25A34, ABCG2,
BLOC1S1, FGR, ATXN3, PTPN1, UBA52, CABS1, NRP1, SH3GLB1, REEP1

GO term: mitochondrion
A semiautonomous, self replicating organelle that occurs in varying numbers, shapes, and sizes in the cytoplasm of virtually all eukaryotic cells. It is notably the site of tissue respiration.
Identifier: GO:0005739
Synonyms: mitochondria
Parent terms: is a intracellular membrane-bounded organelle; part of cytoplasm
Child terms with annotated genes: mitochondrial envelope (856); mitochondrial matrix (557); mitochondrial protein-containing complex (183)
